Organism: Homo sapiens
Source: ChEA3 tissue library, all tissues
Content: genes co-expressed with the factor in samples of this tissue

Co-expressed genes (300):
IFNG CSF2 SNRPCP4 IL17A PGBD4P1 PTTG1P1 WDR7 GIMAP3P CLCA3P TMEM266 DCAF13 PPIHP1 NPAP1 FBXO48 RP1-145M24.1 RBMS2P1 LPAR6 PDE4DIPP4 IGHVII-30-43 TIPIN SIRT5 C18orf54 AC005176.2 GUSBP2 THOC5
IMPDH1P10 RP11-566K19.12 STK3 TCEA1P4 FBXL13 POU2F2 TOPORS AMN1 CPLX4 CYP3A43 OR7D2 PKD1L2 WBP2NL RP11-641C17.2 CTD-2521M24.4 KB-1980E6.2 SDCCAG8 HERC2P5 SUZ12P1 CTD-2245F17.3 INPP5B TRIM73 TRBV11-1 AC007919.19 PRELID1P1
RP3-347M6.1 CTC-281F24.3 AP000641.1 HERC2P8 RP5-1000K24.2 CTD-2547L16.3 CD274 MTND4P30 AC012454.4 AC156455.2 TCF23 MTFMT TADA2A AP4S1 DOCK8-AS1 RP11-345J4.5 TULP1 CTC-512J12.7 ZKSCAN3 ZNF99 NLRP12 DGKE RP11-111F16.2 ZBTB8B ADRA1A
ZNF793 CLLU1 TOR1AIP2 ODCP MANSC1 NRDE2 RP11-456P18.2 HMGN2P46 SPCS2P4 CCT6A3P ZNF785 AC005307.3 CTD-2542C24.2 C2orf92 CTD-3105H18.14 AC073065.3 CEACAM22P IZUMO2 CRACR2A PSMC6 C6orf141 ZNG1F ABHD1 RP1-34L19.1 AC010886.2
ZNF141 METTL6 C1orf174 CFAP74 ZNF665 RP11-1H15.1 RP11-15G8.1 ZNF788P FOXL2NB RRN3P1 MKRN9P ODAPH IDO2 TAF8 RP11-217O12.1 TUBD1 RP11-820K3.3 ZNF273 TRMT10B MEFV ARSK KCNG4 FAM221A ZNF713 PPIP5K2
RP11-77H9.1 RP11-44D5.1 RP11-492D6.3 C7orf25 CA5A RP11-3K24.1 ADAMTS7P4 CFAP97D1 RP11-44F14.1 RP11-793I11.1 ZNF382 NUDT19 RP11-2I17.1 KLC3 AC093106.4 CCDC82 RP11-288H12.3 RP11-851M3.1 FLJ42102 GIT2 RHBG ZNF626 PCDHA9 FAM76A PRSS40A
ACTG1P11 ACTG1P2 TMEM239 MEI1 RP11-34P1.1 ZNF568 C2orf68 TSLIG3C CA14 CATSPER2P1 PPP1R3G AC110926.4 PRR19 LINS1 LRMDA WNT9B NVL COQ6 LHFPL5 ZNF829 ZIK1P1 PSMG4 RP11-288E14.2 RPS15AP3 RP1L1
ZNF169 RP11-51F16.9 CASP16P ZNF660 NPM1P48 TMEM105 ZDHHC24 PTGES3L ZNF620 OLA1P3 SWSAP1 PDE6A AC019050.1 RP11-457K10.2 AC138517.6 AC083899.1 FABP5P3 EIF4EP2 CATSPERG HRH4 HMGB1P46 C5AR2 CATSPERB IFT22 MTND2P12
SPATA31A7 POLR3K USHBP1 HDIP1 HTN1 STRC CASP2 AC016712.1 ZNF195 VWA7 CRLF3 SAG MORN3 EEF1GP1 FFAR4 SLC5A5 XKR5 CRX AP006285.1 AP006285.2 DLGAP4 OR10V3P RP11-74M13.4 RP11-440K22.1 ARL16
GABPB1 RP11-1070B7.2 IL2RA DDX50P1 TUBGCP4 NUGGC ZNF556 AP005901.1 RP11-629F19.1 FBXO27 ZNF527 TPTE2P6 RO60 RP11-809N15.3 SLC2A11 HNRNPA1L3 RP11-58E21.1 DZANK1 RP11-111M22.2 NOCT SLC9A4 RSPH10B2 GRAMD4P2 CMB9-22P13.1 SLC5A10
ANKRD36B RP11-307A17.2 CIBAR1P2 ZNF226 STPG1 FTLP10 SLC26A8 TBCCD1 MTND1P10 MDM4 C1orf167 BNIP3P28 RP11-804M7.1 POGLUT1 GTF2IRD2 BLM ZNF442 MORF4L1 KIAA1210 XRCC4 DPF2 C1orf56 RP11-346I3.2 EIF3EP2 GVQW1
RP11-256G5.1 CCDC90B SSBP2 IL12RB1 TSPAN10 PRR3 NPFFR1 TSSC2 CNR2 RP11-81H14.3 AL049794.1 ZNF726 TBXA2R NGLY1 MSANTD2 WHAMM ZNF674 LINC02210 RP11-229P13.2 MCF2L2 GTF2A2 RBBP4P1 AC006461.2 ZFP82 ADGRD2

Transcription factor: ZNF230 (zinc finger protein 230)
